PTGR2 (Homo sapiens): relations recorded in curated interaction databases

PTGR2 interacts with ADAR (BioGRID) [PMID 35831314]; BEND5 (IntAct/BioGRID) [PMID 32296183]; EIF2AK2 (BioGRID) [PMID 35831314]; EXOSC2 (BioGRID) [PMID 26496610]; FASN (IntAct/BioGRID) [PMID 26186194, 28514442, 33961781]; GLUD2 (BioGRID) [PMID 35831314]; HNRNPD (BioGRID) [PMID 26496610]; IQGAP1 (BioGRID) [PMID 26496610]; KRAS (BioGRID) [PMID 26496610]; MTHFD2 (BioGRID) [PMID 35831314]; PRNP (IntAct/BioGRID) [PMID 29791485]; PRPF4 (BioGRID) [PMID 26496610]; PYGL (BioGRID) [PMID 35831314]; RTF2 (BioGRID) [PMID 35831314]; S100A4 (BioGRID) [PMID 26496610]; SCLY (BioGRID) [PMID 35831314]; SH3PXD2B (BioGRID) [PMID 35831314]; SYNCRIP (BioGRID) [PMID 26496610]; TRIM67 (BioGRID) [PMID 36215168]; USP8 (BioGRID) [PMID 35831314]; YEATS4 (BioGRID) [PMID 26496610].